Organism: Homo sapiens
Source: Enrichr library Jensen DISEASES Curated 2025
Set type: genes associated with a disease
Resource: http://diseases.jensenlab.org/

Genes (9):
CDC42 RERE ECE1 SKI KCNAB2 GNB1 MTOR GABRD PRDM16

Set: CHROMOSOME 1P36 DELETION SYNDROME
